# KEAP1-NFE2L2 pathway

Organism: Rattus norvegicus
Source: Reactome, Enrichment Map gene sets
Note: members projected from human orthologs

Genes (64):
Adrm1, Akt1, Akt2, Akt3, Bach1, Btrc, Crebbp, Cul1, Cul3, Ep300, Gsk3b, Keap1, Map1lc3b, Mul1, Nfe2l2, Nploc4, Prdx1, Prkci, Psma1, Psma2, Psma3, Psma4, Psma5, Psma6, Psma7,
Psmb1, Psmb2, Psmb3, Psmb4, Psmb5, Psmb6, Psmb6l1, Psmb7, Psmc1, Psmc2, Psmc3, Psmc4, Psmc5, Psmc6, Psmd1, Psmd11, Psmd12, Psmd13, Psmd14, Psmd2, Psmd3, Psmd6, Psmd7, Psmd8, Rbx1,
Rps27a, Sesn1, Sesn2, Sesn3, Skp1, Sqstm1, Srxn1, Trim21, Ubb, Ubbl1, Ubc, Ubxn7, Ufd1, Vcp

Identifier: 10186483
